# UTERINE ENDOMETRIUM

Organism: Homo sapiens
Source: Enrichr library TISSUES Curated 2025
Set type: genes or proteins expressed in a tissue or cell type
Resource: https://tissues.jensenlab.org/Search

Genes (120):
BCL11B, ZNF30, AP4E1, LPCAT3, ZNF43, COLEC11, GSTCD, SACS, CRYM, ENPP3, LRRC57, SEC31A, DGLUCY, LRRC41, ARHGAP30, NUP188, MICAL2, ELAPOR1, MMS22L, ZFYVE16, SFRP4, WLS, NCR3LG1, MSTO1, GYS1,
ZNF667, MRNIP, ELP3, RNF213, SEPSECS, ZKSCAN2, TMEM170A, DYNC1I2, ESR2, LIN54, OGT, PRRC2A, HERC6, PPP1CB, ABL2, DDX56, ZRANB3, RASGRP3, BCAT1, ROBO1, NR3C1, CSF1, CCDC80, IPCEF1, CARNMT1,
ZC3HAV1, TMED4, ILK, CUL1, TMEM196, FAM111A, ATG5, ADD3, FAM169A, TANK, TCF12, RAB5B, USP48, RNF216, RNF111, IDH1, SLC35E2B, ITGB1, AP1AR, EGLN2, CHD8, SYTL4, NAA25, LRRTM3, ENO1,
EXD2, TEAD4, ZBTB20, XAF1, ZNF292, URGCP, RPN1, GIMAP6, MIGA1, SMIM15, SELENOF, ZNF57, PALB2, NIPBL, LPAR6, ZNF615, RUSC1, STRA6, PLCXD3, TRAPPC11, EGR2, OCIAD2, CREBRF, DEPP1, OSBPL8,
NCAPG2, RANBP6, RGS7BP, LMBRD2, CALML4, ETS1, TMEM184B, MTREX, ATP2C2, OLFML2B, NIPAL3, HEATR6, FZD6, RTL10, ZNF280D, APRT, TMTC3, BAG6, APTX, RIC8A
